# ZNF248 (zinc finger protein 248)

Organism: Homo sapiens
Source: ChEA3 tissue library, breast
Content: genes co-expressed with the factor in samples of this tissue

Co-expressed genes (300):
MSMP, ISG15, PRAC1, TMEM200C, H2BC27P, MANSC4, H4C12, NRP1, PRSS3, DKK1, REST, H2AC19, PLAT, HEY1, MSANTD2, SPICE1, RP11-373A6.1, ZMAT5, PARG, CHD6, ZNF33A, BRWD1, ZNF84, MON2, L3HYPDH,
C17orf67, CREBZF, PCMTD2, RBM12B, NRSN1, ZFP62, ZNF252P, CCNT2, TMEM260, PGM5, SF3B1, ZNF518A, PAXBP1, RALGAPA1, KLHL42, ZBTB1, H2AC7, SAR1A, ZNF33B, TTC14, ZMYM2, RBM39, ATG2B, DDX60, TSC1,
ZBTB37, ADO, MGA, TTC3, SUCO, ZC3H11A, ERCC6L2, SOCS4, BIRC6, RBAK, PLCG2, FOXL1, TMEM121, H3C4, ZNF12, USP34, REV1, ALMS1, WASHC2A, ABCA5, MAP4K3, ATAD2B, ZNF160, DMTF1, SENP6,
TIA1, CEP192, CFAP44, SREK1, SETX, TMEM161B, ZDHHC21, ZFYVE16, ZNF514, AC092881.1, CPSF6, ZNF510, PRSS35, CUL2, MAP3K2, KTN1, ZNF254, H2AC25, PLLP, ZDHHC17, SLF2, ZFP90, POLI, EPM2AIP1, PHC3,
DMXL1, HERC2P11, DMXL2, SLC25A36, PRPF39, BCLAF1, TAF1, KLHDC2, ZNRF2P3, NPHP3, ZZZ3, PHF20L1, ARHGAP12, CCDC14, RANBP17, TSGA10, ZBED6, ZNF140, MDM4, C5orf46, DICER1, ZNF75D, DCUN1D4, SCAF11, ZNF251,
RIF1, WDHD1, CEP350, SMG1P1, ADGRV1, RELCH, TLK2, RP11-488L18.4, MARCHF7, PARD3, ZKSCAN1, IQCJ-SCHIP1, ADGRG6, PDS5B, NOTCH2NLA, CMTR2, ARID2, GIGYF2, ZNF680, SPIN3, SMG1P3, FAM185A, PARP9, DDX6, ZNF700,
MED13, TOP2B, PTPN4, FANCM, ZNF451, DNAJC9, KLHL20, ZFX, PHIP, RP11-553D4.2, SP3, STAM2, RP11-1023L17.1, RASSF8, DYRK1A, MATR3, NBPF12, SP1, WDR33, HECTD1, DGKE, SMG1, VMP1, TAS2R50, CSTF2T,
ZBTB41, UBN2, DDX17, EXOC1, HEATR5B, ZNF322, KMT5B, ZNF845, MARCHF6, DOP1A, ZNF736, ATR, ZNF443, ZNF460, TAS2R13, GPHRB, ZNF337, ANAPC4, CALB1, SBNO1, CSNK1A1, PATJ, CDYL2, NEBL, XPO1,
GPATCH2L, FNIP1, MIB1, OGT, ATOSA, DPY19L4, HERC1, MBTD1, RLIM, ARFGEF1, GAPVD1, PSPC1, THOC2, ZBTB26, PLGLB1, ARL5A, LMBRD2, SNX13, TPTE, TIGD7, SDHAP1, NUDT13, C2CD5, VPS13B, MX1,
NBPF19, PPP6R3, POLA1, CHD1, LTN1, FOCAD, ZNF148, INTS2, FAM199X, ZNF654, SLC2A3P4, HNRNPH1, CH17-64J14.4, NBPF15, SLC5A3, SMCHD1, BLTP1, USP25, UBXN4, TYSND1, VSIG10, SYNJ2BP, ETAA1, MCM9, TOGARAM1,
DDX42, FAM106DP, NBPF9, NAPEPLD, AP000769.1, ZNF627, ARFGEF2, AHSA2P, UBR3, PRPF40A, OR8D1, INPP4B, ATMIN, ZNF841, NBPF14, ACP6, TRIP11, UBR5, RPS24, ZNF24, IQCB1, MGAT4A, ZNFX1, FBXO34, AC026348.1,
CDK13, SPG11, LYPD1, PIKFYVE, KRIT1, TASOR, RO60, P4HA1, ZNF117, ST3GAL1, TSLIG2, RANBP2, PEX1, POFUT4, EXOC7, PGGT1B, ATP9A, NRIP1, SLC35A1, BPTF, PPP4R2, ICE1, HELZ, DNAH14, RICTOR
